Organism: Homo sapiens
Source: GeneSigDB
Tissue: Breast
Study organism: Human
Platform: Illumina HumanWG 6 V2
Source paper: PMID 19838208, TableS31

Genes (130):
- TACC2 (transforming acidic coiled-coil containing protein 2)
- ITGB2 (integrin subunit beta 2)
- TUT7 (terminal uridylyl transferase 7)
- AIF1L (allograft inflammatory factor 1 like)
- PMP22 (peripheral myelin protein 22)
- CAMK2B (calcium/calmodulin dependent protein kinase II beta)
- SLCO2A1 (solute carrier organic anion transporter family member 2A1)
- LFNG (LFNG O-fucosylpeptide 3-beta-N-acetylglucosaminyltransferase)
- GPNMB (glycoprotein nmb)
- ST6GALNAC2 (ST6 N-acetylgalactosaminide alpha-2,6-sialyltransferase 2)
- AURKB (aurora kinase B)
- ST3GAL5 (ST3 beta-galactoside alpha-2,3-sialyltransferase 5)
- RERG (RAS like estrogen regulated growth inhibitor)
- UHRF1 (ubiquitin like with PHD and ring finger domains 1)
- CXADR (CXADR cell adhesion molecule)
- CDC45 (cell division cycle 45)
- NUSAP1 (nucleolar and spindle associated protein 1)
- CPVL (carboxypeptidase vitellogenic like)
- TUBB3 (tubulin beta 3 class III)
- CFI (complement factor I)
- TSPAN1 (tetraspanin 1)
- CLDN1 (claudin 1)
- CDCA7 (cell division cycle associated 7)
- CXCR4 (C-X-C motif chemokine receptor 4)
- HMMR (hyaluronan mediated motility receptor)
- CNN3 (calponin 3)
- SLC6A14 (solute carrier family 6 member 14)
- SERPINA5 (serpin family A member 5)
- KRT7 (keratin 7)
- CA12 (carbonic anhydrase 12)
- FARP1 (FERM, ARH/RhoGEF and pleckstrin domain protein 1)
- SERPINF2 (serpin family F member 2)
- FAP (fibroblast activation protein alpha)
- RIN1 (Ras and Rab interactor 1)
- THBS1 (thrombospondin 1)
- IGFBP5 (insulin like growth factor binding protein 5)
- TROAP (trophinin associated protein)
- CCNA2 (cyclin A2)
- CCL2 (C-C motif chemokine ligand 2)
- ASPM (assembly factor for spindle microtubules)
- ACTA2 (actin alpha 2, smooth muscle)
- ZBTB5 (zinc finger and BTB domain containing 5)
- PHF19 (PHD finger protein 19)
- MCM5 (minichromosome maintenance complex component 5)
- ARID5B (AT-rich interaction domain 5B)
- PSCA (prostate stem cell antigen)
- CDT1 (chromatin licensing and DNA replication factor 1)
- UGT1A1 (UDP glucuronosyltransferase family 1 member A1)
- RARRES1 (retinoic acid receptor responder 1)
- ABLIM2 (actin binding LIM protein family member 2)
- MYO5C (myosin VC)
- CRYAB (crystallin alpha B)
- FGFBP1 (fibroblast growth factor binding protein 1)
- ARHGDIB (Rho GDP dissociation inhibitor beta)
- E2F2 (E2F transcription factor 2)
- UBAP1 (ubiquitin associated protein 1)
- ELF3 (E74 like ETS transcription factor 3)
- EEF1A2 (eukaryotic translation elongation factor 1 alpha 2)
- CCDC69 (coiled-coil domain containing 69)
- FRMPD1 (FERM and PDZ domain containing 1)
- CDH13 (cadherin 13)
- GALNT3 (polypeptide N-acetylgalactosaminyltransferase 3)
- AOPEP (aminopeptidase O (putative))
- LAPTM5 (lysosomal protein transmembrane 5)
- MCM7 (minichromosome maintenance complex component 7)
- PLEK2 (pleckstrin 2)
- EXO1 (exonuclease 1)
- CAMK2N1 (calcium/calmodulin dependent protein kinase II inhibitor 1)
- CD36 (CD36 molecule (CD36 blood group))
- HRK (harakiri, BCL2 interacting protein)
- C1orf116 (chromosome 1 open reading frame 116)
- RHOBTB3 (Rho related BTB domain containing 3)
- DENND2D (DENN domain containing 2D)
- DUSP23 (dual specificity phosphatase 23)
- EPCAM (epithelial cell adhesion molecule)
- TLL1 (tolloid like 1)
- TCEAL6 (transcription elongation factor A like 6)
- KIF2C (kinesin family member 2C)
- CES2 (carboxylesterase 2)
- EPHA2 (EPH receptor A2)
- CAT (catalase)
- SERPINB1 (serpin family B member 1)
- ICA1 (islet cell autoantigen 1)
- DTL (denticleless E3 ubiquitin protein ligase adapter)
- PIR (pirin)
- ITGA10 (integrin subunit alpha 10)
- CYP1B1 (cytochrome P450 family 1 subfamily B member 1)
- FLRT3 (fibronectin leucine rich transmembrane protein 3)
- TUFT1 (tuftelin 1)
- LY6E (lymphocyte antigen 6 family member E)
- MT1G (metallothionein 1G)
- GSTA4 (glutathione S-transferase alpha 4)
- ID3 (inhibitor of DNA binding 3)
- STC1 (stanniocalcin 1)
- ID1 (inhibitor of DNA binding 1)
- EMP3 (epithelial membrane protein 3 (MAM blood group))
- ABCA3 (ATP binding cassette subfamily A member 3)
- ABCC3 (ATP binding cassette subfamily C member 3)
- RP11-113D6.10
- UBE2C (ubiquitin conjugating enzyme E2 C)
- SPRED1 (sprouty related EVH1 domain containing 1)
- PRKD1 (protein kinase D1)
- PKP2 (plakophilin 2)
- TUBG2 (tubulin gamma 2)
- MT2A (metallothionein 2A)
- FUT3 (fucosyltransferase 3 (Lewis blood group))
- TTC39B (tetratricopeptide repeat domain 39B)
- TMEM125 (transmembrane protein 125)
- CCNB2 (cyclin B2)
- PRC1 (protein regulator of cytokinesis 1)
- MGP (matrix Gla protein)
- AQP3 (aquaporin 3 (Gill blood group))
- ID2 (inhibitor of DNA binding 2)
- TESK1 (testis associated actin remodelling kinase 1)
- FOXQ1 (forkhead box Q1)
- KLK7 (kallikrein related peptidase 7)
- KRT13 (keratin 13)
- AZGP1 (alpha-2-glycoprotein 1, zinc-binding)
- IMPA2 (inositol monophosphatase 2)
- CCNB1 (cyclin B1)
- CRAT (carnitine O-acetyltransferase)
- HSPB1 (heat shock protein family B (small) member 1)
- AKR1C3 (aldo-keto reductase family 1 member C3)
- PHGDH (phosphoglycerate dehydrogenase)
- ADH1A (alcohol dehydrogenase 1A (class I), alpha polypeptide)
- SIGIRR (single Ig and TIR domain containing)
- SPRY1 (sprouty RTK signaling antagonist 1)
- ATP6V1B1 (ATPase H+ transporting V1 subunit B1)
- KRT10 (keratin 10)
- FUCA1 (alpha-L-fucosidase 1)

Signature: Breast_Mira09_150genes
Supplementary Table 3:  Genomic classifier based on the the GAB2-signature discriminating breast cancer patients with good and poor prognosis 
